NICARDIPINE HYDROCHLORIDE
Homo sapiens, Harmonizome dataset DGIdb Drug Targets 2026

Link: https://dgidb.org/results?searchType=drug&searchTerms=NICARDIPINE HYDROCHLORIDE
Set type: drug
Association: protein-drug associations by data aggregation and curation
Measurement: association by data aggregation

Genes (12):
- IL1B (interleukin 1 beta)
- PRL (prolactin)
- BDNF (brain derived neurotrophic factor)
- CACNA1F (calcium voltage-gated channel subunit alpha1 F)
- CACNA1D (calcium voltage-gated channel subunit alpha1 D)
- CACNA1S (calcium voltage-gated channel subunit alpha1 S)
- CACNA1C (calcium voltage-gated channel subunit alpha1 C)
- MPHOSPH8 (M-phase phosphoprotein 8)
- KCNH2 (potassium voltage-gated channel subfamily H member 2)
- EHMT2 (euchromatic histone lysine methyltransferase 2)
- CYP3A4 (cytochrome P450 family 3 subfamily A member 4)
- AR (androgen receptor)
